Organism: Homo sapiens
Source: Harmonizome dataset GDSC Cell Line Gene Expression Profiles
Set type: cell line
Association: gene-cell line associations by differential expression of gene across cell lines
Measurement: gene expression by microarray

High expression (134):
- SLC27A2 (solute carrier family 27 member 2)
- CYP24A1 (cytochrome P450 family 24 subfamily A member 1)
- NUDT9 (nudix hydrolase 9)
- CUL5 (cullin 5)
- NPAT (nuclear protein, coactivator of histone transcription)
- PF4 (platelet factor 4)
- ALG8 (ALG8 alpha-1,3-glucosyltransferase)
- PPBP (pro-platelet basic protein)
- DIRAS3 (DIRAS family GTPase 3)
- C5 (complement C5)
- PPCS (phosphopantothenoylcysteine synthetase)
- ACAT1 (acetyl-CoA acetyltransferase 1)
- SLC35F2 (solute carrier family 35 member F2)
- FGA (fibrinogen alpha chain)
- SLC22A3 (solute carrier family 22 member 3)
- ATM (ATM serine/threonine kinase)
- SLCO1C1 (solute carrier organic anion transporter family member 1C1)
- SOCS6 (suppressor of cytokine signaling 6)
- HNMT (histamine N-methyltransferase)
- FGG (fibrinogen gamma chain)
- CNNM2 (cyclin and CBS domain divalent metal cation transport mediator 2)
- PDE3A (phosphodiesterase 3A)
- HTR2A (5-hydroxytryptamine receptor 2A)
- C4BPA (complement component 4 binding protein alpha)
- GLT8D2 (glycosyltransferase 8 domain containing 2)
- APOH (apolipoprotein H)
- LGSN (lengsin, lens protein with glutamine synthetase domain)
- NR2E1 (nuclear receptor subfamily 2 group E member 1)
- FGB (fibrinogen beta chain)
- BDH2 (3-hydroxybutyrate dehydrogenase 2)
- MKKS (MKKS centrosomal shuttling protein)
- BIRC2 (baculoviral IAP repeat containing 2)
- RHOBTB1 (Rho related BTB domain containing 1)
- IFNGR1 (interferon gamma receptor 1)
- CLCC1 (chloride channel CLIC like 1)
- PON3 (paraoxonase 3)
- VTN (vitronectin)
- PHACTR2 (phosphatase and actin regulator 2)
- PGRMC2 (progesterone receptor membrane component 2)
- MMP7 (matrix metallopeptidase 7)
- TCN1 (transcobalamin 1)
- PCDHB8 (protocadherin beta 8)
- DHRS7 (dehydrogenase/reductase 7)
- YAP1 (Yes1 associated transcriptional regulator)
- ITIH2 (inter-alpha-trypsin inhibitor heavy chain 2)
- DHCR24 (24-dehydrocholesterol reductase)
- NUDT13 (nudix hydrolase 13)
- DDX10 (DEAD-box helicase 10)
- PPA2 (inorganic pyrophosphatase 2)
- C6 (complement C6)
- YIPF1 (Yip1 domain family member 1)
- LPGAT1 (lysophosphatidylglycerol acyltransferase 1)
- BMP6 (bone morphogenetic protein 6)
- B3GNT1
- JADE1 (jade family PHD finger 1)
- MSRB2 (methionine sulfoxide reductase B2)
- PON2 (paraoxonase 2)
- PER2 (period circadian regulator 2)
- SFTPD (surfactant protein D)
- MAGEA8 (MAGE family member A8)
- HSPA2 (heat shock protein family A (Hsp70) member 2)
- TMEM59 (transmembrane protein 59)
- ZFYVE9 (zinc finger FYVE-type containing 9)
- KDM4A (lysine demethylase 4A)
- CRISP3 (cysteine rich secretory protein 3)
- SEPTIN2 (septin 2)
- ANXA13 (annexin A13)
- TM9SF1 (transmembrane 9 superfamily member 1)
- HPX (hemopexin)
- CRYZ (crystallin zeta)
- ALDH3B1 (aldehyde dehydrogenase 3 family member B1)
- ZMPSTE24 (zinc metallopeptidase STE24)
- LACTB2 (lactamase beta 2)
- CPS1 (carbamoyl-phosphate synthase 1)
- PDE8A (phosphodiesterase 8A)
- OSBPL9 (oxysterol binding protein like 9)
- MUC16 (mucin 16, cell surface associated)
- FOXN1 (forkhead box N1)
- TMEM106B (transmembrane protein 106B)
- FLRT3 (fibronectin leucine rich transmembrane protein 3)
- FGL1 (fibrinogen like 1)
- PDLIM5 (PDZ and LIM domain 5)
- PRSS23 (serine protease 23)
- CPT1A (carnitine palmitoyltransferase 1A)
- TRIM45 (tripartite motif containing 45)
- GPR37 (G protein-coupled receptor 37)
- CCDC68 (coiled-coil domain containing 68)
- TM7SF2 (transmembrane 7 superfamily member 2)
- CXCL5 (C-X-C motif chemokine ligand 5)
- MED17 (mediator complex subunit 17)
- TNFAIP1 (TNF alpha induced protein 1)
- GAREM1 (GRB2 associated regulator of MAPK1 subtype 1)
- GPD1L (glycerol-3-phosphate dehydrogenase 1 like)
- BBS1 (Bardet-Biedl syndrome 1)
- OPN3 (opsin 3)
- PTS (6-pyruvoyltetrahydropterin synthase)
- MINPP1 (multiple inositol-polyphosphate phosphatase 1)
- MYO1E (myosin IE)
- UGT2B4 (UDP glucuronosyltransferase family 2 member B4)
- PIGZ (phosphatidylinositol glycan anchor biosynthesis class Z (Gwada blood group))
- PCSK6 (proprotein convertase subtilisin/kexin type 6)
- FDPS (farnesyl diphosphate synthase)
- GLRB (glycine receptor beta)
- SGCE (sarcoglycan epsilon)
- ARSL (arylsulfatase L)
- DKFZP564C152
- ATF6B (activating transcription factor 6 beta)
- ULBP2 (UL16 binding protein 2)
- CARD14 (caspase recruitment domain family member 14)
- LGR4 (leucine rich repeat containing G protein-coupled receptor 4)
- ACP2 (acid phosphatase 2, lysosomal)
- COQ9 (coenzyme Q9)
- KMT5B (lysine methyltransferase 5B)
- MAOB (monoamine oxidase B)
- PBLD (phenazine biosynthesis like protein domain containing)
- CHST3 (carbohydrate sulfotransferase 3)
- EDEM2 (ER degradation enhancing alpha-mannosidase like protein 2)
- SEC23B (SEC23 homolog B, COPII component)
- ZNF280D (zinc finger protein 280D)
- TMEM135 (transmembrane protein 135)
- SGMS1 (sphingomyelin synthase 1)
- BFSP1 (beaded filament structural protein 1)
- RPP38 (ribonuclease P/MRP subunit p38)
- ANXA4 (annexin A4)
- PLCE1 (phospholipase C epsilon 1)
- GLB1 (galactosidase beta 1)
- COA4 (cytochrome c oxidase assembly factor 4 homolog)
- FPGT (fucose-1-phosphate guanylyltransferase)
- ACTC1 (actin alpha cardiac muscle 1)
- SLC22A5 (solute carrier family 22 member 5)
- OVGP1 (oviductal glycoprotein 1)
- PTP4A1 (protein tyrosine phosphatase 4A1)
- INSL4 (insulin like 4)
- TRAPPC8 (trafficking protein particle complex subunit 8)

Low expression (310):
PTDSS1, GMDS, LAP3, FAABTP, CCT7, GMPS, GYPA, PDE6G, PCDHGB6, RLN2, ST3GAL6, CPN2, EPB41, RNPS1, NLGN1, CADM3, ARMC6, EIF3H, TGS1, STMN4, ATRNL1, GRM5, GIT1, RGS12, MLN,
SSX5, RPS20, NPPB, CCL13, KLF1, CPB2, CYP2U1, RPL8, RFPL3S, ADAM7, BNIP1, PLA2G2E, PAK2, U2SURP, SNRPF, RPS18, GREM2, HRH3, ADAMTS5, RFXAP, CCR8, POLR3G, GREB1, BCL2L11, LRRC3,
MSI1, UBXN7, MAGEA11, CSRP3, HOMER1, HNF1A, LCP1, RFX2, GATA4, HAND2-AS1, ROBO4, UBA7, MSL2, GPR162, STAMBPL1, KRT23, H3C11, PHOX2A, C9, GRPEL1, PDE5A, LRAT, SIT1, CTRL, RPL35A,
TUBB1, ZNF423, ZFPL1, LILRP2, KLRF1, PA2G4, HTR4, PPM1G, HSP90AB1, FGF14, ZNF81, HPR, SULT1B1, TOMM34, GSDMB, CRLF2, LENEP, TAT, GADD45G, TWIST1, U2AF1, OGFOD2, IDH3G, ACVRL1, P2RY1,
ACTR2, TAS2R3, OAS2, OBSCN, RSPH6A, ODF2, CLSPN, GPD1, MMP8, NPY5R, ANKRD7, OR1A2, KCTD5, PROZ, NAPG, KLF12, MYLIP, CCT8, SMYD5, DAXX, MNDA, OAZ1, CRYBA2, TFDP2, JPH2,
RAB2A, PLA1A, DDX54, PBOV1, GADD45GIP1, DNTT, SAP130, OVOL1, RBMXL2, SRD5A2, SSTR2, XYLB, ZNF451, BTK, RFWD3, TLX3, PIPOX, KIAA0509, STARD3, APOF, SHMT2, HK2, DNAH17, SPOCK3, ZMYND8,
POLR1E, FLNC, EN2, CAMP, APBA2, ZFY, RPL12, DYRK2, PRDM12, DIAPH2, ADAM2, SOX14, KCND1, SCN7A, SRRM1, SETMAR, LSM7, FOXN2, SART3, TMEM39B, ZBTB43, ACTL6A, CXCL13, CD83, NMBR,
FRS3, GPM6A, GVINP1, CDC5L, CLCA3P, TPO, PHEX, CEACAM8, LTC4S, VCAM1, ZCWPW1, PSMB10, LAPTM5, PDE6C, GDAP1, ARHGEF26, MORF4L2, PCBP2, GPC4, TMEM255A, CYTH4, TSR1, YTHDF3, ALDH1L1, TRMT1,
SEMA3G, SMARCA4, ZBTB18, PTGDR, DIABLO, PTGFR, GJA5, WDR62, NABP2, FOXJ1, SIX1, CCT4, CHRM5, RGS1, ARG1, VARS1, RAPGEFL1, APBB1IP, MYH3, GTF2H4, YEATS2, THOC2, CD84, ZNF549, RPS7,
CCR4, CDON, NKRF, CDK11B, SCIN, RRP1, GTF3C5, VENTXP1, CD69, CEBPZ, RPL24, BHLHE41, HSF2, GPR68, RPS10, PWWP2A, PMCHL1, DCAF1, CAMK1G, RPL35, PSG7, RANGAP1, DKC1, RSRC1, CASP5,
HAPLN1, RPS2, PSMB2, MEPE, INO80B, CHGA, TEKT2, COPE, GNL3, IFNA7, GPN2, TNNC2, CXCR3, NEFM, ACSBG2, UBE2I, CRYGB, OGFR, HNRNPK, SYN2, INCENP, GUCY2D, DAPP1, POU4F3, CPAP,
RNF32, PFKL, CRISP1, RPS15, ANGPT4, SET, RAB3IL1, ELANE, IL12A, PFDN2, CEBPE, PRDM14, TEX10, MMP3, CCR7, ZNF202, RAB33A, GTF2F1, CASQ1, TCOF1, RPS6KA5, FXYD7, DCHS2, PTGES3, RPL39,
KRTAP4-7, IGLC1, LRPPRC, PTPRB, AQP5, VSNL1, AGXT, NSG1, TPTE, MPHOSPH10

Set: EKVX
Non-small cell lung adenocarcinoma cell line. (BRENDA Tissue and Enzyme Source Ontology, BTO_0004077)
